Relations of Homo sapiens METTL25 in curated interaction databases, through Pathway Commons

METTL25 interacts with APP (BioGRID) [PMID 21832049]; CHMP4C (BioGRID) [PMID 31586073]; H1-5 (IntAct/BioGRID) [PMID 30021884]; HTR3C (IntAct/BioGRID) [PMID 26186194, 28514442, 33961781]; NRDC (IntAct/BioGRID) [PMID 28514442, 33961781]; PCBP3 (IntAct/BioGRID) [PMID 28514442]; RPGRIP1 (IntAct/BioGRID) [PMID 27173435]; S100B (BioGRID) [PMID 33961781].